Esophagus (part 5 of 6)
Homo sapiens, Enrichr library Jensen TISSUES

Set type: genes or proteins expressed in a tissue or cell type
Resource: http://tissues.jensenlab.org/

Genes, continued:
CEP89, FAM167B, PPP1R14C, CCL24, TMEM45A, ST6GALNAC5, IPCEF1, BCL2, COL10A1, OPRK1, GUCA1B, MSRB1, ACAP3, CCNY, MEI1, UGT3A2, ZSCAN18, SEMA5B, FNIP1, CASP8, BMP2, STOML3, FAM174C, CD320, DOP1B,
WDR88, ALPL, TAP1, CLRN1, HEXB, KCNA5, MS4A4A, KNOP1, SMR3B, FAM120A2P, ZNF408, B4DH84, HEMK1, COQ6, TBX6, FAM193A, KLC2, RETREG3, MEIOSIN, EEF1AKMT2, PRP4K, MCFD2, ALDH8A1, NUMA1, MRRF,
BSDC1, CCDC148, TENT5C, DNAL4, SH2D3C, NUP42, TMX2, CCDC122, CSH2, NCS1, ATP5PB, SNAPC2, AIFM2, OTOP2, CLK4, VAC14, LCMT2, LIMCH1, DMXL2, HSPA14, TRIB1, UBE2R2, HPS6, PLEKHA3, ARHGDIA,
STK35, CYP27A1, PSMB7, TAF5L, CKS2, CHML, ERGIC1, RBM45, DCP2, TOLLIP, RMND5A, GATA4, RAB40B, SEMA3F, PAM16, ING5, VPS26B, AHNAK2, SLC23A3, UBE2H, GRAMD2B, NCOA3, PCGF1, Q6ZRK0, HMGXB4,
SPDYE4, PLEK, CCNQ, MNDA, APCS, POTEF, CYLD, ZNF256, SPATA9, GART, HOXA5, C1orf167, CRLF3, MEPCE, PINK1, TAX1BP1, RNF135, ANKRA2, CARNS1, INTS1, SLC35D2, FSIP1, GPX7, FGFR3, GEMIN6,
SMPDL3A, TBP, PSRC1, CACNA2D4, BOLA2B, NSMCE1, ZNF3, GRIA3, ZNF683, PIM2, QTRT2, IGBP1, OR52E2, CNTN5, XTBD1, CDK12, PITPNM1, RGPD3, SYNPO2L, KCNT2, CASP6, RAPGEF3, RIPPLY1, MID2, CNR1,
MRPL47, OR6B2, SH3BP2, TMOD1, IGF2BP2, ZNF304, FBXL19, NCSTN, NCBP3, KDM8, PPP1CC, DHX33, MMP7, CLPX, TAF3, PCK2, ESYT2, EDARADD, PDZRN4, RUMY2, NMD3, CCDC154, FGF10, ST18, DPH7,
CASR, LINC02897, SPINT1, PNPLA7, PUS1, RIPOR3, MVP, PKP4, EFHD1, KRR1, C1orf74, FERMT2, KLRG1, DDX5, BRF1, NDUFA11, PIK3IP1, ZIC3, GPR176, HSPB7, STX1A, S1PR5, DMRTA2, VWA5A, GBF1,
SCRN1, LOC389603, ZBED1, TMEM254, PCNA, EFEMP1, COPA, KIF2A, TXNDC9, FABP3, PRSS27, PRELID3B, PRKACG, TPSD1, WDR43, HES1, F8VRJ9, PCK1, ARID1B, BCAT2, SNX10, WDCP, N4BP1, ITGB7, TNNC1,
ALPI, THSD1, TPPP, NT5C3A, RAMAC, NAT1, PHKG2, SLC25A19, SYNJ1, PRPF8, WDR73, DUSP6, DGCR2, CLDN8, B4GALT7, TOMM40, MORN2, SRRM4, FAAH, HES2, FAM131A, CRIP3, TOMM20L, PLCH2, GBP2,
TGFB3, SAMD10, FZD4, ACER3, MZF1, SPRR2G, GDPD2, MYL9, F2RL1, ART1, PDZD4, TET2, NAP1L5, RTKN, NAA10, EMCN, GATA1, SLC38A2, TXLNA, FBXO28, NAMPT, ALAD, JMY, BMP6, RFX7,
RNF26, ZC3H8, CHTOP, EEF1B2, AP4M1, FAF1, SNRPA1, LIPK, ATMIN, MROH2B, EIF3B, MCM2, STBD1, WNT4, PKD1L1-AS1, CCR7, SRP9, CCDC150, RABGGTB, NBPF11, GIT2, R3HDM2, ITGAX, NCBP2L, ZNF385A,
C5orf52, TP73, G5E9X9, CMA1, NAA60, BRME1, PITX2, JADE2, KRT80, IDH3B, CPNE5, GABRA2, SF3B5, ATP6V1B1, RGPD5, KIAA0232, PLEKHO1, CLSTN3, SLC9A9, GSTA3, ABCG1, PRKAR2A, ICMT, CRELD1, TCERG1,
ZNF576, RAB24, DNAAF11, AK096379, MTFR2, HSPBAP1, APOE, TGFB1, CRCT1, MUSTN1, WDR81, AGAP7P, ZNF45, NUP160, POTEM, AKR1C4, CDC42SE1, TCF19, LPAR4, FGF1, GID4, CELSR1, NIPSNAP3B, MIMS1, ABCC9,
C1RL, FRG1BP, HBA1, SAP30L, B3GNT1, AAR2, ARHGEF11, KCNJ2, MARCHF1, GK, ANXA7, GC, UBN1, CFB, FAM20C, IGF1, SKA1, TSC22D1, NAALADL1, ARHGEF17, FYB2, CEP57L1, MRPS24, KLC1, KLHL21,
IPPK, CCIN, GABRG3, MSL2, GMPR2, CSNK1E, HEATR3, INTS4, SLC16A7, RMND5B, ERCC2, TTC22, QDPR, SPTBN1, TM9SF4, CTSV, EGLN3, ADCYAP1R1, JAZF1, SFTPC, PROSER2, CENPQ, UAP1, TMEM255B, PSEN2,
TCF7L1, HS6ST1, CYBC1, S100B, TYW3, ADAMTS6, AKT3, NR5A2, SLC38A4, MPP1, ELF1, HFM1, IL1RAP, CDT1, IFIT1, ABHD1, PPBP, MTMR6, HABP2, CYB561, GIPC1, STEAP4, PRPS1L1, SMAD3, MAT2A,
NCOA1, COL19A1, GLB1L2, MED31, TSPYL2, STMN3, SAXO6, NRIP1, CD44, P3H4, UBE2D1, SEC16A, TSACC, TUBAL3, SHMT1, CHGB, BMF, KRT6B, TMEM106C, PNMA8A, DSC3, DDHD2, DBR1, GALNT14, ETFDH,
MOCS1, RPS9, ADCY10, IMPDH1, CPLANE1, QNG1, PREP, NBPF12, SLC19A1, C9orf78, COPE, BTF3, BMI1, SYCP2L, CCNB2, TMTC2, DBNL, LAMP5, A2ML1, DPH5, EPPK1, NELL2, ASAH1, FDCSP, SPATS2L,
RNF207, DERL2, CD101, COA6, FOXF1, MAP3K7CL, CCDC116, EAF2, GPR150, EML4, SPRY1, ARNT2, PPARG, TIGD3, NTRK1, LARS2, PIGM, GEMIN7, LYPD1, COL20A1, AKAP12, PTDSS1, FIGN, FBXO7, CIAO1,
TEKT2, COMMD9, CHAC2, NENF, SLC9B1, GPATCH1, DNAH3, MAPK15, SP1, XYLB, NME1, CD300LD, RAP2B, NCLN, LOXL2, ART5, MSH3, FAM3B, USP7, C10orf62, PLXND1, AQP7, CDK2, UTP20, UBXN11,
NUDT7, FBXO38, ZBTB33, ELANE, ZNF81, ABHD12, COP1, TP53AIP1, WNK3, PLCB3, THYN1, ZNF672, SCN1B, LTC4S, COQ10A, MIS12, ARHGAP32, MCCC2, EIF5B, NOCT, PARP4, H2BC14, MFAP3, MYOM1, TFF2,
DOK2, TLR9, TCAP, MYCBP2, TCN1, PPP1R3B, EXOC3-AS1, NDUFS8, PLEKHN1, RNF44, ME1, PSME3, ECI1, CNTLN, PDCD1LG2, RBP4, SUPT3H, GLT8D1, SDSL, TBK1, NXN, PLA2G12A, SPDL1, PPP1R3F, RNF114,
UTP15, EVPLL, PNISR, RGPD2, SERPINE1, ITSN2, TRIM64C, KDM5A, ZBTB35, NUB1, CAD, DEDD2, IL6ST, VKORC1L1, CAMLG, LOC100130015, PILRB, ZZZ3, GLS, TYMS, PSMB5, INPP4B, KLF1, TOB1, GPT2,
LGMN, FBXO48, GTF2H2C, ZDHHC9, CAMK2G, PIGF, SMYD2, DSG1, NCF1, C8A, HACE1, ZNF48, MDFI, TNNI2, FTH1, CDK2AP2, PLEKHG2, ASTL, NRAS, TSPAN9, LRP2, RAD51D, PGK1, CCDC120, PPP4R1L,
ZNF550, FMR1, ANKRD42, ANKRD20A4P, RAPGEF5, MARCHF7, CSTF3, XPNPEP2, CPED1, FRS2, GPR171, TFDP2, PLPPR5, PRSS53, NOTUM, CTDP1, SIRT3, ADAMTSL1, ADA, POLR2J3, RFX5, QRSL1, MAK, TNS2, ACSS3,
IRAG2, PMS2, AFG3L2, LY6G5B, MTDH, AKT1S1, CTDNEP1, GM2A, TMPRSS7, TNFRSF10A, CEPT1, CRAT, LHFPL2, C6orf136, PRSS55, RPL14, TIPE3, LTBP3, GDA, CES4A, MUC1, PTRHD1, FNBP4, CCDC124, NUP93,
CHAF1B, CENPBD1P, YPEL3, IL9R, ZNF653, ROR2, BMERB1, RHOA, CLU, SMC2, MAGI2, C22orf15, NFIB, LINGO4, DEK, B4GALT3, WDR5B, RPL13A, FAM114A1, TTC27, UFL1, CFAP144, ANKS1B, TSPAN5, DNPH1,
GPR61, CCDC71, TDRD15, RECQL, ZNF124, GPHN, RNF167, KANSL1L, TMEM9B, ARB2A, WSB1, DDHD1, PLAU, GPR4, ATXN2L, ANAPC5, KBTBD7, DPP9, TMEM45B, MTM1, CENATAC, FRMD4B, CMKLR2, KLK8, MYO1F,
NDUFA1, TTLL13, UTP18, PGGT1B, PPM1J, B5MC12, PLPPR3, MICALL2, ADAMTS8, NME8, CNOT3, TAFA2, GPR3, FKRP, PCDHB8, OR4M2, PHKB, SLC44A2, TRRAP, ARID4A, GPR31, KLHL42, SETX, GINS2, PCIF1,
FCGBP, BCAM, IL36R, PCNX2, BNC1, DNMBP, FAM241B, CRABP2, HAX1, SENP6, STAG1, RPS6KA4, UBASH3B, LMO3, KIAA1143, CBX6, ANXA3, FAM156A, TCN2, MYH6, KRT8, MAGEB17, FURIN, USP11, UBTD2,
OR4K1, ENO2, UPRT, DEFB108B, STXBP4, GPS1, GRM1, CFAP251, TPP1, BARD1, FHIT, SH2D4B, LIME1, BCHE, NEDD9, CUL4A, RHOJ, KRT222, TAF1C, TM4SF18, SEC31A, S100A6, NECAB1, RAB3IP, C2orf69,
SMN2, KAT7, PWP1, KLHDC3, AXIN2, RPS6KA3, TFE3, NEXN, PRKAR1A, UBXN2B, NDUFS2, PRKD3, BRICD5, ST6GAL1, ZNF793, TUBB2A, SDHAF4, ACOT13, RIMS3, PRCC, OARD1, SAP30, PEX5, METTL21A, RDH12,
PCED1A, SLC25A35, HEYL, G3BP2, ZNF812P, ANGPTL1, SLC24A3, PISD, ADAM12, TMEM25, NEMF, NLRP1, SNCB, BLZF1, ATF6, OR10Z1, TRIM50, YWHAZ, CFAP221, HAPLN3, RAD51AP1, ATPSCKMT, NUDC, JAG1, ANXA10,
COX5B, AKR1C8, YI029, XKR9, MRPS11, TBX5, ATP6V1G1, DDRGK1, KRT74, GOLGA2, DENND5B, PRODH, CPT2, HPSE2, GLRX2, AVPI1, POLR3A, STYK1, SF3B2, ALDH3B2, TIPRL, TRIM33, CARM1, HTR6, COXFA4L2,
A4D251, PNN, EPS15L1, PNRC1, PRKG2, CHCHD3, PSENEN, TRPC4AP, ARFIP1, PRMT9, PDIA3, SYNJ2BP, OTUD7A, FASTKD2, CIART, GSTM3, CPSF1, CFAP299, HYAL2, PDC, CXADR, PGM2, CUTC, OR8K1, GZMB,
ZNF90, ERGIC3, ZFAT, ZDBF2, CPAMD8, HAND2, TRPM6, GLOD4, PRKCB, POLR2F, RAB7A, SCN3A, VGLL4, ACTN4, SDR39U1, MAP3K20, C14orf93, FAM53C, PLCL1, DGKQ, PDCD1, GALM, IVL, YK019, RTN4,
CADM3, C7orf25, GOLIM4, ASPM, GNG5, SRSF7, NCKAP1L, ARHGAP4, CYTL1, IZUMO2, RTL10, FCGR2B, PPCS, S100A12, FOXD4L5, SELENOH, CSNK1G2, EHD1, MEGF10, SLC15A4, DNAJA1, EIF3F, MLLT1, ZNRD2, KRT76,
INA, HABP4, SLC50A1, CNIH3, ECHS1, ARC, H4C2, MAP2K3, MERTK, LRRC39, GPRC5C, G6PC1, B9D1, MEOX1, IRGQ, EPHX2, ELOA2, TACC1, BUB1, RPL29, CAMKK2, PTPN12, SLC22A23, ASCL4, MYCBPAP,
NIPAL3, AHCYL1, ATP11C, RAC1, AR, YME1L1, EEF2K, ADGRG7, IWS1, MED19, SEMA6C, ARSD, FNDC7, MEIS2, NANOS3, FAM78B, KIAA0319L, WDR25, TLE2, PNPO, ZNF358, PCSK1, RASGEF1C, TBC1D12, GNAI1,
BSPRY, PSMC2, NR2F1, GCNT7, ANKRD36C, COA3, TBC1D3, SLC35D4, LRRC55, PLAGL1, ZNF22, GFRA1, KAT6A, XYLT1, EN1, EFCAB14, GLT1D1, GRB14, TTLL12, RFC3, GPRC5A, LRRC4C, GATAD2A, KHDC4, NEFH,
ARPC5, CD300C, LCE3D, MFAP1, P2RY14, USP12, REM1, NEK3, RTN3, ZSCAN21, FTCD, ADAMTS14, RHOB, ARFGEF3, ZC2HC1B, LAMC1, PDCD2L, PRKAG2, POLR2A, ADGRA3, STK40, MAIP1, PDCD6IP, ZNF493, DRC7,
ZNF775, GPT, PPIAL4G, DDT, ANKRD18A, ZNF425, VRK2, MAN1B1, AP3S1, KCTD20, IRX3, LHX6, C6orf132, CDC25C, VEGFA, CYB5D1, DISC1, NDST1, MACC1, NOX4, PRSS23, VPREB1, JHY, KANK4, ICE2,
TRANK1, GPR108, GNB5, AP1G2, BLVRB, NPDC1, FAM114A2, CACNB2, EIF1B, NBPF4, ZNF419, MBOAT2, KIF18B, ST3GAL4, TRIM21, JAM2, CEACAM1, MFAP3L, MAP10, RGMA, BSCL2, FUT5, PMAIP1, RABGGTA, KCTD21,
MTMR1, DECR1, ZCCHC10, TPRX1, RBP1, TUT1, COX6A2, ARPC2, FBXO34, ATXN7, CDK18, MYL3, PPID, HAUS6, NMT1, VSX2, STEAP2, ZXDC, C14orf119, SACK1A, SOWAHB, GRID1, FBRSL1, AMACR, NDUFB6,
MELK, ZFX, PTCH1, USP45, YY2, CALB2, CPNE4, GSTO2, UNK, PRIM1, UROD, TMEM154, MRPL14, ST8SIA2, MAPK3, PHOSPHO2, MS4A2, IQGAP1, NTAN1, ELP4, ZNF860, PRAMEF8, PTPRC, COG8, DEFA3,
VAPB, PRKCI, FBXL22, DZIP1L, SH2B2, NAIF1, SHE, CFI, SLC46A2, WNT5B, ZNF417, Q86VG7, ZNF573, DTWD2, GRK6, SNRK, HMGN4, TOM1, GDAP1, RTL8A, WASHC5, THNSL1, ZNF66, PARP11, ABRA,
OFD1, MYO1H, PHKG1, LYG1, WASF3, MTUS1, WDR54, GLB1L, MAG, ZBTB43, RRP12, STAT2, MAZ, DUOX1, AKT2, SNX30, FGF7, ATP2B3, CKAP5, ZDHHC17, TTYH2, DNAH8, LMNTD2, SMARCD3, PRDX5,
RND3, PPL, SLC25A20, BCCIP, PGF, HGF, GPN2, ICA1L, CWF19L2, TNFSF15, PCDHB7, ITGA11, ATP5MC1, FGF2, SLC9A3, PLK5, ESPL1, MBOAT1, HSPA12A, ATP6V1B2, TNNT3, GSDMA, PPP2R5C, TRMT61A, PRRC2B,
ANKRD40, CAVIN2, GARIN4, RAB11FIP1, FYCO1, DNAJC4, STYXL2, NMNAT1, TFG, BET1L, EFCAB10, DCUN1D2, LAMC2, COMMD4, KANK3, CCDC144A, LHPP, BCAP29, SLC25A17, NDRG1, C4orf33, SERPING1, PPM1H, ARRDC3, TBX22,
VPS28, EXOSC9, JUP, FAM81A, BAG6, CDC16, SLK, GPS2, SKIDA1, CCT3, MINDY2, FNIP2, ITGB5, ADIG, GPR88, GPATCH11, CBL, YIF1B, CCDC7, SMARCAL1, TAF2, INTS6, H2AC8, CRP, CHODL,
DUSP1, FOXN1, ARHGAP40, TALDO1, CGNL1, PES1, GLRA3, IRF9, CLDN17, RCL1, SEMA7A, MISO1, RNF25, CAPZA3, ZC3H11A, DDX51, NIF3L1, KRT32, PPP1R16B, PBDC1, LOC101060440, CPA4, MED26, LRRC8C, AP3D1,
BTG3, ARHGEF38, SLIT1, FASTKD1, IFRD1, SCGB1D2, TIMM13, SLITRK2, DHCR7, ARHGAP33, TENT5B, SYT11, IDE, PHF11, SDF2L1, ADAMTS9, NOL10, GALNT17, PANK1, ELP3, MUCL3, COPS9, BLCAP, TMEM223, MTHFD2L,
TLR5, OR2C3, EZH2, TMEM106B, RABL2A, PTPRT, RAB8A, SAAL1, RGS10, SIGLEC8, CCDC102A, ZNF512, ARMC10, SH3BGRL, EFEMP2, IL7, RUSF1, FBP2, KRT71, CTAGE1, COL7A1, RBM23, ZKSCAN5, LYPD6B, FCN2,
PPP2R5B, ARL2, PRH1, PARD6G, LKAAEAR1, DNAJB1, MKNK1, RTP3, NIPSNAP1, RSPH14, IL40, CTCF, TFAP4, ZFAND6, NFKB1, EIF4EBP3, SLC67A2, NEK11, ZC2HC1A, CLEC10A, CAPN5, Q5VZ43, SYT7, PLOD1, GET3,
DFFB, NOL11, DCN, TTC38, LAD1, CTSC, TSPO, PPP1R2, ARMCX4, NFATC2, GALNS, RPS6KA5, BBOX1, RNF10, RPRML, EGR3, NTN3, VSTM4, OXER1, TRIM4, EXD2, MRNIP, RAMP2, TGFBR2, R3HDM1,
GPR137, ARID5B, GJC3, ZNF20, MRPS34, HECTD2, UROC1, PODXL2, MFAP4, SLC35E3, THOC6, VHL, CALHM4, JPT2, SDE2, CLN5, SLC20A1, BRWD1, DNAH14, MAT1A, APCDD1, EMC7, TEX47, NAALAD2, RSL1D1,
PCDH1, RBPMS, KBTBD13, FKSG49, CLCA1, FAM168A, NUDT15, LOC100128374, METTL13, PDE11A, BMP7, HERC5, PAF1, PRR30, LSM1, FARSB, SCN3B, LYRM9, CD1A, KRTAP23-1, PEX2, IQCE, DAB1, TSSC4, DDX54,
CLDN11, TEC, GPATCH8, FRMPD2, TUB, ARHGAP24, LCA5, CD109, TOMM34, USP30, MAN2B1, ABRACL, F11R, WDR24, CTPS1, ADAMTSL4-AS1, FPR3, LCN10, FCGR1A, FLI1, SLC41A3, CDR2, CIMIP2C, KEAP1, IFI30,
MLST8, NCOA7, MYO1E, RANBP3L, SFI1, BBS2, GOLGA8B, C1orf174, UBC, ARCN1, ARHGEF7, GPX4, FHDC1, TCF7L2, ZKSCAN2, SHC2, MGAT4B, PRKCE, AUTS2, FARP2, GGNBP1, GIMAP4, RPL19, SMAD5, TTR,
CNTN4, HNF4A, TEDC1, KCNE4, LETM2, STATH, PCDHB1, ZNF891, TSPYL1, RAP1A, RAP1B, MIPEP, TSPAN4, SH3GLB1, HTR4, DMTN, SAPCD2, STAB1, GFRA3, STX8, HJV, PRPS1, SLC25A10, LMLN, CENPM,
LAGE3, CD300LD-AS1, BTRC, PRR29, ABCA12, RTP5, ABLIM2, METTL6, PSG6, ZNF398, TBR1, CKM, TOR1A, CHKA, COQ3, KPNA6, SLCO2A1, CDKN2D, PAQR9, GTPBP8, GNPTG, TAPBPL, GPD1, PDZRN3, TSLIG3C,
FBXO45, CLIC4, PLA1A, WDR5, GBP1, CEP76, AREG, PHGDH, FUT3, EPHB2, GOPC, CLEC4D, PDIK1L, ZNF706, ACOT1, SLC27A3, BICDL2, ZFP64, RRBP1, ARPIN, RETREG2, C14orf180, DIAPH1, TRIM63, EBNA1BP2,
SLC17A9, KDM4A, ST8SIA1, TRNT1, RPL31, TMEM108, ASB9, E2F8, ZEB2, UBE2M, OR6B3, ZNF418, GTF3C1, CAST, MATCAP1, GSN, CHRM4, ZNF780B, OR10R2, KBTBD11, SP140L, TIMM10, ALOX15B, YBX3, DNAJB11,
TIPARP, LRP5, COA5, SIK1, PSMC3, SRSF1, NCALD, YRDC, CALHM1, PPIP5K2, SLC35F4, BHLHE40, LRRC8B, FOXJ2, MAGEA4, TRAPPC8, POGLUT1, LRRC46, DENND2C, FRYL, SYT6, BTN3A2, VWCE, FAM220A, STXBP3,
DTNA, FLVCR1, DEXI, ITGAE, CRTAP, ADAR, PIGQ, TBC1D5, GSTM2, AHNAK, ELL, SFMBT2, IPO9, MRPS18A, GLUL, RORA, PRR14, RIMS2, PLCD3, LENG9, ZCCHC17, PLEKHG3, ORC2, TBKBP1, PTF1A,
TPX2, CDHR3, FILIP1, ZNF593, PDE4A, VCAN, CEP85, LGI4, PDIA6, RAD9B, FCAR, TIGD2, ERAP2, ENY2, ZNF280A, ZDHHC7, BATF2, CAPN7, COG5, PHACTR3, ELOB, CLDN15, Q6ZRL6, UQCC3, TGM5,
LRRC18, BMX, RASA1, PLEKHO2, CAPN6, YIPF2, MRPL20, SH3GL1, FAT1, TMEM51, HAPSTR1, TOP3A, EMP2, GTF2H3, ZNF451, TPM1, MED22, LEFTY2, BACH1, NUAK1, NQO1, COL8A1, HLA-G, SAP30BP, ZC3H18,
NPHP1, TMA7, RPA3, ZNF407, CMPK2, PNCK, FAM169BP, HTRA1, ZCCHC12, COX7A2L, TRIO, SPC24, RASSF7, ROBO1, CD163L1, MEX3C, TTC4, P4HA2, PDE4B, LTK, CDH2, MTAP, HCST, KCNK7, IBTK,
ZNHIT6, RGS9, COL6A6, SLC44A3, SWAP70, TBC1D13, CLDND2, USB1, LZTS3, SIGLEC1, MON2, MT-CO2, ESYT1, TICAM2, FITM2, SIK2, TNK1, CFAP126, MIF4GD, XDH, BIRC2, EML3, TSC2, NBPF14, PARP2,
RHOBTB2, SERP2, SNAP29, UNC13B, SCLY, PIK3R3, NIPA1, ZNF223, PIK3R5, RPIA, BFAR, SAFB2, PGPEP1L, TTC9C, LRRC73, SLC8B1, SLC25A44, PRKRA, VWA2, HELZ2, LMF1, MGAT5, FAM161A, LRRTM3, AKAP9,
MAD1L1, LTBP2, SHISA5, GABPB1, SLC7A6OS, ZDHHC21, RNF111, OGFOD3, C5orf58, BRAP, ACVR2B, TEAD4, HOMER2, BICD1, SNCAIP, CLCC1, MREG, CEP120, PAXBP1, CPNE3, CTBP2, PRR5-ARHGAP8, IL10RB, CALM3, ENTREP2,
SIRAL2, ANKRD9, PRKCQ, NDUFAF4, MCMBP, HMCES, VXN, MORC3, SMPX, MAPK1IP1L, ZBTB46, MYO18A, HCK, DPY19L1, RBAK, H2AX, FBXW10B, MYH15, RBM18, FAM25BP, TTC7B, ZNF547, SF1, GPRIN3, CEP350,
TTI1, PC, S1PR1, BTD, PDAP1, PRRT3, P2RX2, C16orf89, E2F3, UCHL3, MYH8, C8orf34, MAP1LC3A, H3C15, DDC, SPANXC, MAP1LC3B, NID2, ENO1, TEDC2, RAB11FIP2, FAM111A, COL15A1, ARSJ, DIS3L2,
DHRS7B, OXTR, TTLL4, KIF12, C2CD4B, TCF7, TMEM183A, NARS1, ZNF189, PKIA, RTF2, IFNE, ICAM1, PACRG, FAM217B, ASB3, MMP21, SLC39A6, SYVN1, TAS2R42, C6orf89, FHOD1, QRFPR, NET1, MYL12A,
ZNF526, RPTOR, WAPL, TPM2, KRTAP2-2, ECE2, DERL1, STPG1, TES, USO1, KAT2A, KLHL15, EMC1, BNIP1, WDR77, SLC2A4, BCL2L13, UXT, ZDHHC3, ZCCHC7, GOLGA8Q, SPANXD, APBB3, ANGEL2, UBE3B,
INPPL1, SIVA1, MAGIX, D6REZ9, ZNG1F, FBXO6, DCBLD2, CHMP2B, SRI, PLA2G6, TMEM119, EXOSC2, SNAPC5, KIF3B, SMO, ADD3, TMEM63B, SERPINB1, COPG1, LURAP1L, H4C16, H2AC25, COL16A1, EPS8, RAMP3,
XXYLT1, ZHX2, MRPL10, LMAN2L, SYNGR1, PHRF1, SERTAD2, RHBG, RFESD, NOL4L, CDC45, APOBR, MTX1, ADGRF2P, MYLK2, CHPT1, HAUS1, OMD, DNAH17, TUBGCP6, ABCG4, TPM3, TMEM126A, ZNF768, MT-ND1,
SNX1, HAP1, ZC3H3, AJM1, CBFB, TNFSF12, REXO1L11P, PSMC6, PGLYRP4, ZNF440, DOLK, DENND3, DCTN4, NSD2, KLK14, LSMEM1, TOGARAM1, ZNF446, PRR15, RIOK3, CEP104, ZNF628, ZC3H15, NRN1L, SLC25A32,
TEK, STOML1, EXOSC3, COBL, ZBTB39, ANAPC7, PRDM11, MGAT1, POLR3B, HNRNPUL1, PAK3, STX5, CITED4, RHOBTB3, XK, SOX30, U2SURP, USP17L2, H2AC18, ATR, DAPK2, NREP, KLHL17, IER5, WDR4,
PGC, NDFIP2, ZFP69, DDX23, FAM24A, TMEM219, MOSPD3, DNAJC24, GLYATL2, KANK2, DPY19L4, ZNF680, RBM12, DYRK1B, NAA16, ARL6IP4, TMC5, RHNO1, TRAPPC14, REC114, CYP2B6, LAP3, SLC61A1, TP53BP1, FAM27D1,
SIRT6, SIGLEC5, ABCA6, BBS4, FGF14, AAMDC, CARD19, MLLT6, RPLP0, KIAA0825, S100Z, NTN4, RPS4X, FABP1, STK38, THBD, DIAPH3, S100A13, SLC14A2, TOPBP1, MGME1, PCYOX1L, CCDC91, ZNF701, ATAD3A,
PRADC1, DMXL1, NOP16, GRAPL, WASF1, CASTOR1, ZNF879, STOX1, NSUN5, SCG2, ST14, TUBB6, PXDN, OAS3, TRIM49C, ABL2, EWSR1, HOXA9, SAMD3, TBL1Y, RASL12, USP22, SRD5A3, CAPN2, PEBP4,
ATP5MK, NF2, GRIA2, ABCC4, NR1D1, TRMT10A, ZNF169, ADAM18, KRTAP24-1, RCN3, RPS13, ACVR1C, CLK2, GLRX3, CTPS2, IL11RA, ELP5, PLRG1, MCEE, VGLL3, BICRA, CILP2, PARS2, LIPE, SLC25A21,
EGR2, TMEM216, DBX1, IQCN, TXNRD3, OS9, ZNF586, H2AC20, EHD4, RPUSD4, SLC25A43, IFITM3, HTRA3, PDE1B, DNAJB4, OSTM1, TTC23, GP6, SULT2A1, AGAP1, STX11, H2BC8, MYL10, DZIP1, CDKL4,
TRPS1, OLIG2, LRRFIP2, NPB, SDHAF1, DLC1, WBP11, KCNAB2, TBL1XR1, SATB1, FCN1, FYTTD1, MYOF, FXYD6, NUBP1, IL1RAPL1, DESI2, COMMD6, GLIPR1L2, BRD3, CSRP2, ARHGEF18, STAP2, BMS1, PIR,
RAB33B, ARL4A, TAOK3, FOXJ3, SFRP4, BBC3, BTBD9, STK36, MEIOC, FCHO2, STYXL1, ZC3H12D, NLRP2, IFNA2, GRB7, CHRNA10, ITPRID1, ANKRD39, FGF5, TRPM8, CHMP5, KDM4C, COMT, LOX, DTNB,
GUCD1, CCDC127, SNRNP40, C9orf85, TRPM4, RHEX, MRE11, SPCS1, ZFYVE21, PLIN2, IFIT3, TC2N, PPP1CB, EFNB2, KRT6C, CNOT9, PHLDA3, GPR132, ARHGAP18, SSX1, TMCO4, IL17RD, NDRG4, CPM, SMARCAD1,
LCK, MIIP, ACP6, SWT1, SYK, TECPR2, NCF4, THEMIS2, LRRC42, CCDC93, KDM5D, SLC39A9, RASA3, ENDOU, PRKAA1, TMEM225, PRSS1, FER, KDM3A, NECTIN2, DUS4L, ISX, ICE1, ARHGEF5, MTHFD2,
YIPF1, PHC2, CTSL, STMN2, DNHD1, CD37, EPHB3, MRPL48, MTARC1, KDM3B, KBTBD3, STIM2, INPP5A, TRAF1, FADS1, NPNT, USP39, ZSCAN31, ATOSB, PTGES2, CA3, NCDN, LSM2, JPT1, AKR1E2,
RNPEPL1, PTPRG, BNIP3, NCAPG, LRRC3B, ABCA2, MTMR9, KCND2, LGI2, TTLL10, EDIL3, IFT22, ZNF280C, EPS8L1, MTHFR, HAGH, LSAMP, CLEC4A, PSMB11, BIRC7, KIAA1217, B4GALT5, RPS8, TPD52L3, PKIB,
HNRNPH3, ZFYVE19, SLC15A1, IL17RC, LRRIQ3, GTF2F1, EIF3G, MGRN1, LRIF1, DNAH7, ACKR1, DIP2B, ZNF678, MCRS1, ABCC3, DYNC1I2, SPINK1, TNFAIP1, MAU2, SLC6A6, SLC39A14, RASSF3, MKRN1, GIMAP5, G5E958,
TTC24, PELI3, CD6, USP43, TRAIP, GYS1, PPP4R2, AP4E1, ANP32B, EIF4G3, LIPI, GPR45, PPP1R35, MSC, ZNF480, NDC80, SPMIP8, SHISA3, DAP3, ABHD18, SH3BGRL2, FBXL20, H0Y6Q5, PLPP1, RNF5,
CABIN1, CNNM3, NHLRC3, IAH1, BPTF, HSD17B6, IMMP2L, IL23A, TRIM38, TXN2, KIFC1, ZC3H6, SETD9, SLC1A1, GINS4, JMJD8, C1QC, AGTPBP1, POPDC1, ZFP3, ZDHHC16, ARL17B, BIRC3, C4BPB, AKR1C3,
MAPK4, ASNSD1, PRMT3, GOLGA6B, ZNF514, TBC1D24, ANGPTL5, P4HA1, HBS1L, P4HTM, C1QTNF12, CDC37, SLC22A5, FADS2, DHRS4, A1BG, BDNF, PAICS, TMEM229B, SCGB1D4, ACSL4, PCSK4, TCTN1, CCDC83, TELO2,
OAS1, UBALD2, MINK1, KTI12, ABTB1, TUBA4A, PLA2G3, MAPK14, OSBPL2, POM121L12, PIK3R2, FAM174B, GREM1, DCK, SGCB, SEC23IP, PATL1, RANBP1, PDE7A, UBE2Q1, RASSF6, ARRDC1-AS1, RNF20, APOOL, MID1,
UBAP1, SPATA17, GEM, SMARCA5, ASXL1, TIGD6, IGSF11, STMN4, KCNS3, CFHR3, RGS3, CLEC4C, SERBP1, CLASP1, NT5C3B, ERLIN2, RASL11A, GOLGA6A, USP42, KRTCAP2, SNORC, SCNM1, ALDH18A1, TRIM3, SHISA6,
TXNRD1, TCTN2, LOC151174, S100A1, DDX46, FDFT1, DDI2, MED6, FAM222B, UTY, PFN3, PFDN6, CNTF, HIGD2B, REC8, IFT54, AGFG1, PRDX3, NAA40, SLC66A2, NXPH1, RPS19, RRP8, KLK6, MAGEB18,
PSME3IP1, YI025, BAIAP2L1, KLF17, SEC16B, SLC6A7, RIMOC1, ZC3H10, SLC9A6, LSM10, ATP5PF, SH2B3, TUT7, RUFY3, LUC7L2, ALDH1A1, RHBDF1, CCDC43, ART3, SLC15A5, MTCL2, OR6P1, NALCN, CTSA, MYLIP,
APOBEC4, PNPLA6, PCDH12, PCDH7, RDX, INPP5K, BORCS6, BOLA1, TMEM94, TMEM135, LRRC59, COMMD10, COL4A2, MAP1B, UBL4A, CUL5, ANP32E, COLCA1, BRIX1, PIGK, NT5E, C8B, GSDMC, SLC16A3, EXOC3L1,
TTC17, OSBPL7, SPATA32, ASPDH, PROCR, DHRS4L2, C6orf52, CEP44, SOX8, FAM227B, OPA1, CREB1, ZP3, PGAP2, HLA-DQA1, VDR, NT5C, STX4, CAPNS1, CASD1, ZNF804B, NEK9, ADORA2B, PBXIP1, CENPT,
GPC1, DCC, YS003, RTKN2, CD46, CHRNB1, IFNA13, TP53I11, SAA1, SC5D, CFH, C1orf159, DDX55, NRAP, TRIM43, EIF5A2, MRAP, RAB8B, RERGL, ZMYM3, CD99, ARHGDIB, TRAPPC6B, KIAA0930, MFGE8,
NUDT16L1, WAC, HAND1, TXNL4B, ACOX2, IFI44L, KCNV2, CAPN10, MTHFD1, CLNK, GIMAP2, REXO2, CPXCR1, CTSS, HNRNPA1L2, ENC1, TERF2IP, C14orf132, MKX, SLC25A26, CEMP1, SRL, UQCR11, TTC39A, GTPBP2,
SEBOX, TBX19, SACK1C, DHRS1, KDELR3, ACAP1, LYRM4, COLEC10, RELB, A1CF, SH2B1, DYNLT2B, CCDC13, PITPNM3, TOMM22, SLC6A5, PDE3A, REEP2, IQUB, MAFG, ATXN1, SPAG7, TCP1, CHUK, SAMTOR,
SP110, GNA15, VPS29, C5orf46, ENPEP, SMPD3, MPL, CYTIP, FREM2, DPP8, RP2, CLEC1A, CUL3, CSNK1A1, PJA1, HIVEP2, PTER, TREH, ZDHHC23, IFFO2, IFNA17, PHLPP1, HLX, MOCOS, UBOX5,
SH3RF3, THUMPD3, IRF8, ZNF517, OSGIN1, ITPKC, NPIPA1, SPOP, MAN1A1, TENT4A, AC002321, GET4, CACFD1, PPFIBP2, ZNF548, RBMS1, STAT3, TEX14, SPIN3, JUN, AMN, CLDND1, ZNF862, NFRKB, PSME2,
B8ZZY5, CARF, MAP7D1, TMIE, AMPD2, CA4, TBC1D32, RAB3C, RTL8C, HIVEP3, S100A11, TICRR, MTMR12, PTMA, TARBP1, JAGN1, EDEM3, PDGFB, AZIN2, AURKAIP1, ZNF662, YJU2B, SLC9A1, CHM, RABEP1,
UGGT2, ZNF585A, PCDHB10, BTC, PPP6R3, AGBL2, CMAS, ARK2C, PPP3CC, NOC4L, DIRAS3, PFDN2, HSPA5, FXR1, FAM86C1P, YAE1, TM7SF2, GPATCH3, CFHR2, EXOC7, YIPF6, DCAKD, PTCD2, IVD, ZFP30,
NSD1, SUPT4H1, ZNF385B, ZC3H4, AQP3, BCORL1, LIMA1, CXCR1, FJX1, PJA2, CARTPT, TSNAX, HSPA12B, GPR180, TBC1D10C, PLTP, TYMSOS, CDH9, WRAP73, SNX31, ST6GALNAC6, EDC4, AKR7A2, CWF19L1, TBC1D19,
SLC44A1, SLC25A29, ELAPOR1, IRX5, TGFBR3, PYCR1, TMEM67, H2BC26, SMG1, SLC26A11, PODXL, MRPL58, EXOSC10, CD2AP, SCARA5, TWSG1, PSMA8, ROPN1, BARX2, DNAJB6, OSR1, DCLK2, GFOD1, EME2, LIPJ,
RRAGD, CHST8, NEUROG3, TMEM132A, PSMD1, PIK3R1, GRAMD2A, ARHGEF10L, SACK1F, NSA2, MAP2K7, NMT2, DNM2, TMCC1, HMCN1, COPS4, DICER1, CATSPERQ, LRRC58, IFT46, IRF2, SDC2, ASRGL1, CCDC30, PLAAT1,
TNPO3, SLC24A1, HNRNPL, CYB561D1, SLC5A5, PRDM8, WDR45B, CHCHD1, H1-8, SLC25A6, FEM1C, TUBGCP5, GSTT2B, EFCAB3, CDCA5, NRXN1, TMTC3, PCDHB4, C21orf91, POLD3, CENPC, CXCR6, CLTB, PSMB1, OTOR,
PDLIM7, NCAPD3, KPNA5, CPTP, LOC100288336, EFNA1, EXTL3, ZNF649, EMC10, LAMA2, RAI14, DENND2A, MED8, PROM1, ORC1, SORD, DEFB121, HLA-A, PYGM, CDK5R1, IFIT2, OPN3, SLC30A2, C19orf25, ZNF471,
NLRP3, TLDC2, NODAL, LRRC72, TRMT44, SUSD4, ZSCAN2, LINC01556, CCDC14, MSH5, PLOD2, TRIM32, SNRPN, DCUN1D1, SCAMP3, RNPS1, MED12, TUBA1B, STIMATE-MUSTN1, LDLRAD2, SLC35A1, PRRT2, DCTN5, ABCF1, GPAA1,
SDF4, NFKBIZ, CASK, BIN3, SMARCA1, PARP9, HSPD1, PRR11, PDILT, NOTCH1, MYOM2, SKOR2, VBP1, FBLN5, ALDH5A1, ZNF326, AVPR2, CD151, AP2S1, MT-ND2, CARD6, TMEM87B, ZNF618, CUL7, OR1Q1,
SLC37A2, NIBAN2, OTULINL, MTMR8, THAP5, PKDCC, POTEC, TXLNB, TMEM47, FCRL3, HOOK2, NCCRP1, HAT1, IRX1, BEND6, AMPH, MRTFB, TSEN54, ZNF613, RHOT1, MORC2, TBPL2, CPT1A, BLTP2, ACP2,
RMDN2, DVL2, HPN, CYP20A1, BNIPL, IGSF10, CIAO2A, FRZB, SYCE3, NOA1, GSPT1, LYPLA1, BBLN, POGZ, TRAPPC3, ARAP2, TP53I3, CDC6, USP10, COASY, NR3C2, HENMT1, SREK1, SLC9C2, LRP3,
ANKRD54, LPL, CPA3, MED15, C1orf87, DACT1, SLC43A3, CHTF18, MAP4K4, ITGA6, CA12, ARHGAP9, LAMB3, VDAC3, METTL25B, CHCHD7, CDK13, THAP8, RFFL, SRRD, PRMT7, APIP, SUMO3, GPLD1, FBXL13,
FNDC10, LINC02902, TGFB1I1, HSH2D, COL6A1, ATP9A, MRPL32, TMED4, MAP1A, SLC35C1, COQ4, RND1, ZNF445, EIF4A2, ZAR1L, THBS2, BRF2, HSF1, ZMYND10, PDGFA, RNF32-DT, MUTYH, SPMIP5, FAM241A, SMIM19,
WFDC8, LAMTOR3, SLC25A4, DOK5, CHTF8, NBEAL1, MCM9, CRTC2, AMY2B, MBD6, NKPD1, MOAP1, CISD3, TIMP2, CSF1R, SLCO3A1, POLR2L, MTCP1, TCF20, H4C13, FABP5, TRIM16, VILL, ZFR2, TPP2,
SLC71A3P, CNTNAP2, PSG4, INSIG2, HARS1, CCL22, IRAK1BP1, OGDHL, HBG1, PDZK1IP1, DPM2, TBC1D16, ADGRG1, TPGS2, DSE, ZP2, EXOC8, TERB1, PRDM1, CAMKK1, TMEM35A, SYN1, DDX3X, CALHM6, CRY2,
SRC, MARK1, DNAJB5, LINC01588, AAMP, KLF6, SMYD3, RPH3AL, FNDC4, ZNF148, TAF1A, HACL1, RNF24, LUZP2, CD47, H4C1, CARD10, CCDC198, SLC38A12, DECR2, MAP7D3, C8G, GINS1, MLLT10, ANKRD26,
OLFM1, DSG3, SPATA24, D6RHG8, AL592170, TMEM222, TLR2, SNX11, KIF1C, ERCC6L2, PWP2, BECN1, KCNK10, PLEKHB2, KLHL7, COQ8B, METTL16, SLC7A7, KLHL3, NEK4, L3MBTL1, MXRA8, FADD, PGLS, RCC1L,
COPS3, KLF13, NUDT2, IPO5, ADGRD1, CYP24A1, YQ037, EIF4E3, PIK3C2G, VPS25, HPDL, PSTPIP1, TXNL1, LCN15, SHARPIN, RNF113B, AUP1, TUBGCP2, ATP12A, DYM, PLK1, CBX2, SCMH1, PROM2, POLR2B
